Organism: Arabidopsis thaliana
Source: AGRIS AtRegNet (part 6 of 6)

DAP-seq targets, PMID 27203113, continued:
SOG1, AT3G53640, AT5G49610, AT1G66480, AT5G55040, AT5G07860, AT2G13150, ENODL19, AT3G13433, AT5G50290, AT1G44970, AT2G02490, EMB3142, AT1G64130, JRG21, EDA4, AT1G70420, AGO7, AT3G22250, TIR1, PLDP2, DGAT3, AT1G35513, AT2G47610, AT3G43070,
FaTA, AT5G38960, WRKY27, CYP722A1, MIR161, YAK1, AT1G05120, AT5G47970, BGLU36, AT1G75710, SUV2, BLH4, AT4G06552, AT5G28070, CSN5B, AT5G55290, AT4G13285, AT1G70782, AT3G58590, AT5G12400, CYP97A3, GLIP3, AT2G28790, MNS3, AT4G19980,
AT5G25400, MED8, AT2G13910, AT3G20015, ATE2F2, AT5G50801, AT1G15490, PRP40B, AT5G06770, AtS40-3, AT5G38100, AT5G25615, AT2G44600, AT2G44070, AT4G16475, AT3G13270, AT3G45310, AT3G03670, AT5G66985, TET8, 5-FCL, AT5G20840, AT2G46160, IRT1, AT3G57990,
AT4G22265, MYB26, AT1G24210, AT2G29340, AT3G27835, AT5G38130, AT1G27690, GH9C2, AT3G28140, ERF11, AT3G02160, AT3G22142, AT1G63140, FRO2, AT1G48490, SMAP1, AT5G42660, AT5G38975, ZIF1, HVA22F, AT2G02730, AT3G26530, AT5G09890, SAP, AT2G23950,
AT1G64370, SMT1, SIP1, RBL2, AT1G48745, CIPK17, MYB122, HAM4, AT3G49230, PIRL5, AT1G43835, RHS14, AT4G08850, AT5G50090, MMZ1, AT2G11170, AT5G44360, SUR1, PMD2, RDR1, CCS52A2, SDG21, GBSS1, AT4G37432, AT5G02570,
AT3G58690, AT3G27825, HAI1, AT5G64420, AT2G28053, AT2G30505, AT5G35607, AT1G11060, AT1G79520, TOPP9, AT5G05282, MAM1, SUS4, ORG4, AT3G21310, AT1G76660, AT1G21990, AT1G60150, AT2G45315, AT5G35730, AT2G26360, AT1G09050, AT1G77992, BRXL1, AT2G17723,
AT1G68570, ATS2, MEE12, AT3G61270, AT2G18820, XYP1, AT3G16330, AT1G26762, AGL26, AT4G08910, AT2G39725, AT3G02840, AT1G38185, AT5G48570, TOM22-V, TSC10A, TRP1, UGT85A1, AT4G30030, AT5G38550, AT4G14740, AT1G20250, AT5G05240, AT5G45660, CNGC16,
AT4G35295, AT1G07220, emb1138, AT2G19120, AT1G30670, AT3G30630, AT5G09490, AT4G16105, AT3G01142, AT5G22875, AGP5, AT5G24070, NPC6, AT4G27250, EMB1075, ILA, AT3G30120, SCPL12, BGLU32, AT1G16500, AT4G16141, DRP4C, AT2G25409, AT3G22060, TBL42,
AT4G17720, AT5G12323, ATSDI1, AT1G62820, AT3G13260, AFP3, FBS3, AT5G65470, PARVUS, AT2G14020, LCR7, EMB2816, UMAMIT3, AT4G16024, MIR405a, AT1G27530, NAC085, MUR3, AT2G31930, TFL1, AT3G50120, ILR2, FBH3, AT2G02330, AT1G30455,
AT5G53815, AT3G24513, SRS4, ARF12, AT3G28640, RLK, FTIP1, PKT4, AT2G03110, AT5G42000, AT1G34570, AT4G33740, AT5G56980, AT1G58320, AT2G39040, AT5G46950, CYP51G1, AT3G25950, AT1G72240, PRA8, AT1G71000, SYP124, AT2G05160, NAKR2, CTF2B,
TH7, AT3G24850, MIPS1, NRPE7, AT4G06642, AT3G24670, AT4G08230, AT1G78400, OCT5, AT4G08267, AT2G41160, AT4G30670, TTL1, AT3G42714, AT3G30147, AT1G08890, MYB87, AT3G22350, NADP-ME3, AT5G40470, AT4G08530, AT2G38500, MEE27, cpHsc70-2, RPS18C,
RMA1, RALFL30, SEH, LAC17, AT1G54890, AT1G12160, CYP81K2, AT3G24180, SAG12, AT2G01818, AT5G27710, AT5G67050, SOL1, AT2G29840, WRKY58, AT4G16240, AT4G26880, AT5G11090, CSDP1, AT4G12530, AT5G28310, AT4G21213, AT3G44390, AT1G36060, AT1G68200,
cdc2cAt, AT5G23989, AT5G38350, AT3G29305, AT5G28000, EIN3, AT1G22067, AT4G16850, OBF5, AT4G18255, AT1G55840, FAR1, TPK4, COBL5, AT2G10590, AT3G33004, AT5G08440, SEP3, GCR1, AT3G53010, AT1G70750, AT3G02100, FLP1, ABCC14, AT1G31940,
RAV1, AT1G60095, AT1G20795, AT1G55660, GPAT6, EDR2, ARABIDILLO-2, AT2G39520, AT2G10020, PUB8, AT2G36402, AT4G37030, AT5G43405, CYP86C2, LOX6, AT5G37010, AT3G06142, WRKY30, AT3G04000, AT5G42140, AT2G47880, AT3G17550, AT5G40570, AT1G19600, AIL5,
AT2G46787, TDR1, AT5G32630, AT5G45690, MYB114, AT5G47350, AT1G48100, AT2G39870, WOX8, AT5G26700, AT1G60020, AT1G67750, AT1G32385, AT3G30200, ML1, AT3G16510, ABCG33, AT5G35344, CARB, AT3G48745, NPR1, AT3G44010, AT3G48640, AT5G49770, GALK,
AT1G55205, AT1G54095, AT3G25725, AT3G13594, AT3G23750, AT1G60900, XBAT32, AT4G14615, ABIL1, AT3G43490, AT3G63230, AT5G07315, GLIP1, GALS2, AT4G25400, AT3G60420, AT1G45688, AT3G16432, LCR17, AT5G38285, AT4G34600, WOX7, AT1G31258, AT3G24020, AZG1,
AT1G33850, AT1G78150, HB21, AT2G38510, AT5G45700, AT1G53100, AT4G22490, GORK, AT3G23650, AT5G03880, GAUT12, AT1G36630, CKL13, LCR59, AT1G73560, AT5G23640, AT5G03050, BHLH101, NAC012, AT5G39490, FSD2, AT5G41765, WRKY61, AT5G41460, AT5G38020,
AT4G24652, AT4G09560, AT5G43100, AT5G25102, AT5G11240, RALFL34, AT4G21745, DPA4, AT3G56540, AT5G66390, VSR4, AT1G64190, FBS1, AT5G54661, ATR1, AT3G42886, UMAMIT43-psi, AT5G11610, NG1, AT2G16860, AT1G47410, AT5G35200, AT5G65290, AT1G29020, PPDK,
AT3G23245, AT5G28880, AT3G15570, AT2G41920, AT2G10720, AT1G62055, FHY1, AT5G29624, AT2G41233, AT2G11504, CYP705A4, AT3G52690, AT1G35150, AT2G47250, AT1G44740, AT5G26160, AT5G28220, AT5G08360, SIR, ORP1D, AT2G06280, SHV2, UPL5, MIR169e, CDEF1,
AT5G51780, AT1G11185, AT1G54120, AT2G45930, AT2G35730, PRXCB, AT3G28685, AT2G10921, PYR1, AT2G25220, AT5G24190, AT4G01020, PGSIP4, SOBIR1, AT3G28412, RLP38, GATA12, MES18, AT5G07030, AT2G25800, AT2G16900, SPA1, AT3G05905, NEK1, AT5G52145,
AT4G08022, AT3G13660, AT1G74510, AT1G24000, AT3G62040, AT3G22010, GPAT7, ATTPS6, AT5G47390, BGLU15, AT5G54460, AT5G10850, AT5G35810, HXK3, AGL86, ROD1, AT2G10265, AT2G07780, AT2G31540, AT4G22635, YSL6, AT3G32914, MYB15, AT5G24210, AT5G48060,
AT4G04590, EMB3114, PEP, AT1G49260, MYB94, GSR 1, AT4G08875, AT1G63840, AT2G24080, PTR1, AT2G20210, AT3G50810, AT3G58330, FD, AT4G08091, AT1G42602, ARP7, AT1G27670, MS2, GRF1, AT2G44290, AT1G10750, BT5, AT1G09160, AT2G14300,
AT5G62900, RHD6, ST4B, AT1G47625, GRF3, AT1G53610, AT2G12720, AT5G66270, ATDOF4.2, AT3G24840, CS26, AT1G62770, AT1G61640, AT1G44707, LAC3, AT3G25630, AT3G17200, AT5G28710, AT1G02965, CAM1, CID9, AT5G43870, KRP6, LTP12, NF-YC11,
AT4G31470, AT1G32360, HAT1, AT1G80780, AT2G18140, AT3G22220, AT5G38700, RALFL12, AT4G29570, AT2G22890, RLP53, AT5G50860, AT3G05230, AT3G52800, AT5G47550, AT1G02960, ANT1, UTR3, AT4G25585, SAC51, AT4G30260, AT1G12730, AT2G02870, AT3G58080, MSH5,
AT2G35830, AT5G23250, AT2G37600, AT3G43930, AT5G56610, AT2G10980, AT1G02710, CLE44, LCR50, HSD3, AT1G12510, AT1G20370, AT3G02740, AT5G01870, AT3G29830, AT2G19050, PI-4KBETA1, RCI2A, AT3G42806, AT3G47920, AT3G42240, SIGE, AT2G12407, AT1G67060, AT4G06750,
RHA2B, AT3G44470, PSRP2, AT3G55020, AFO, UGT85A2, AT3G15536, AT3G44770, AT2G03565, AT1G29785, ARF6, AT3G13690, AT3G42770, AT2G10611, PFA-DSP3, AT3G32899, UBP21, CCC1, AT3G61840, AT3G44940, AT5G63640, PCK2, SAM-2, AGL91, CIPK12,
XRN2, AT2G22750, AT1G23300, AT5G07505, AT5G33370, WES1, AT1G16510, AT3G43970, AT1G28620, AT4G10030, AT4G17486, GLDP1, AT3G29768, AT4G39140, AT3G28020, AT4G30975, AT2G14710, AT4G07810, AT1G67025, BAM4, AT1G60410, AT3G46860, CIPK9, AT1G33530, AT1G23130,
FMO GS-OX3, AT5G62260, AT5G28712, ZIP6, AT1G19340, SK8, NGA2, AT3G10060, AT1G45163, SADHU3-2, AT5G07230, MLO12, ARD4, AT1G06135, PTAC12, FRO3, AT1G58120, PIF7, AT4G16230, AT4G15970, TES, AT2G45840, AT3G22730, SCL14, AT1G51172,
AT3G09160, PAL4, AT1G67890, AVA-P2, KNAT1, GATL10, OPT4, AT3G17080, AT1G31370, AKN2, LBD18, AT1G36035, AT2G43340, AT5G39880, AT1G12938, ARFB1B, AT3G16530, AT4G32375, AT3G10510, AT4G22050, SCPL11, AT2G12470, AT1G43845, MYB37, CPK1,
AT2G03937, AT1G01310, RGA1, AT2G06904, CID12, AT4G10160, AT5G60840, TOPP6, AT5G50120, AT5G40800, AT3G58240, AT5G28487, CYP76C5, AT3G11310, AT2G35345, AT5G18450, AT5G59650, IBR1, B160, AT5G24155, NAC046, AT3G14670, ENODL21, AT4G10520, scpl20,
AT2G16405, AT2G47560, AT3G22580, AT5G49448, AT4G23080, EDA5, AT4G16162, TTG1, GSTZ2, STN7, GATA11, AT5G29040, AT1G27700, GA2OX7, AT2G11510, AT1G64890, AT3G19030, B70, GSL04, GTR2, AT1G79030, AT4G33620, AT1G26796, FAC1, AT2G32275,
AT1G21550, bZIP58, AT5G28060, AT4G16380, AT5G59530, AT3G61825, AT5G28190, AT1G72390, BRX-LIKE3, AT3G30715, AT3G27510, AT1G62370, AT5G51630, AT2G03291, PUM9, AT4G27740, RAN1, AT3G42628, AT5G37170, AT1G71691, AT5G44350, AT3G62000, PLE, AT1G63300, MPI7,
AT3G42460, CBL9, AT3G22961, MEE47, AT1G12530, AT4G08430, AT1G29700, AT5G44925, AT4G25030, MYB113, AT3G45560, AT4G31340, ADS1, AT2G24760, AT3G49960, AT1G04230, MYB12, HOS3-1, AT1G13390, AT5G38270, AT5G49100, AT2G22510, AT1G36240, AT3G45275, AT1G28100,
PG2, AT3G12190, J2, APEM9, AT4G22785, AT4G37409, AT1G08580, ACS, AT2G03972, AT5G49870, HMT3, AT3G47410, LRP1, AT4G12005, WRKY3, AT1G12590, AT3G11530, HVA22J, AT3G01326, AT1G31520, AT3G13340, AT3G01185, AT1G07705, AT1G70030, AT2G04010,
AT3G51400, AT5G06660, AT1G78720, ALB1, AT3G29618, AT1G68430, AT2G03100, CRK23, MIR157c, AT1G60890, AT4G18950, AT5G62080, ROPGEF1, AT1G74990, RRTF1, AT1G57700, AT5G45630, LQY1, AT1G51980, SDE3, AT1G02700, AT1G11380, AT5G17725, AT3G52990, AT1G70550,
PAL3, iqd15, AT3G45260, AT4G01895, AT5G66910, AT5G51560, BGLU45, AT5G10150, ARP1, AT1G35365, AT1G56418, CAX2, RBP1, BASL, PRSL1, RABA5E, RPN5B, AT2G10253, NPQ7, DGK6, AT2G38010, UGT84A3, AT3G30390, Fh5, AT1G22950,
AT1G10610, AT5G43000, AT3G42550, SAG20, AT4G10200, AT5G12220, AT1G70900, AT5G45910, CRP4, RLK902, AT4G23120, KT1, GRXS13, CYP76C1, AT5G41300, XTH20, AT4G06572, AT1G43415, CYP71B30P, AT2G15128, PRAF1, AAR3, ACT7, AT2G16110, AT5G57035,
AT3G45755, ERF7, CLL2, WOX11, AT5G62065, SCPL51, AT2G06000, AT3G62336, EMB2296, AT4G16165, AT3G13480, ZFP2, AT1G41860, AT4G01890, AT2G04060, AT1G52720, AT4G26470, AT2G01540, DD18, AT2G12890, SBP1, HIR1, IQD19, BPEp, AT3G12730,
RALFL9, AT3G05860, UNE12, Erv1, AT5G10946, AT1G62330, AT4G17850, HB-12, AT5G53380, AT3G44270, AT3G20820, AT5G65370, AT2G02830, PRP4, AT1G66780, AT1G13680, AT1G28600, AT4G07380, AT3G29431, AT1G26240, AT4G03813, AT5G28644, SAMTL, ROC5, AT3G30716,
AT4G15730, CDKB1;2, AT5G01230, FIE, AT3G27100, AT1G72420, RBL13, AT3G15240, AT5G44550, 5PTase12, EMB1030, AT3G23550, AT1G76070, AT2G05518, AT2G35850, GRP3S, AT3G42766, AT3G06410, BME3, AT5G56325, AT2G05240, AT1G21925, BBX29, RFO1, AT5G16360,
AT3G54200, AT3G05725, AT4G02950, AT5G50805, AT4G33660, SHB1, GL2, AT4G18450, SAE2, AT3G52527, AT1G18240, AT5G56260, AT2G06810, AT1G41930, AT5G66220, AT2G10940, EIF2 ALPHA, AT4G35910, EIF3B-2, TPR2, VPS60.2, AHL22, AT5G46870, AT1G43715, POR C,
AT2G03936, AT4G09440, VPS15, AT14A, bZIP3, AT3G59710, AT4G02489, MES1, LSU3, AT3G24070, AT2G47485, GLP9, AT1G70220, AT5G65040, ABCG38, AT5G57840, FRO8, VPS11, AT3G50720, SAP18, AT1G26860, CYP78A6, NRPA1, RGP2, MYB53,
ABCG7, AT3G09990, DI21, AGL46, CBF1, Rap2.6L, CRA1, SCP2, AT3G58030, AT5G28141, WAVH1, AT5G39205, AT2G27360, AT4G05500, HDG2, AT2G11640, XTH8, LPR2, PLDGAMMA3, SAG21, AT5G32470, AT3G47510, SPX2, AT5G05530, AT4G17590,
KNAT3, AT1G32570, CNGC18, PRMT6, BSL3, AT5G54790, AT5G22050, AT5G53205, AT5G37890, SGF29b, AT1G47389, AT1G74010, AT3G54040, YSL7, GLYI4, AT3G25805, AT3G60380, AT1G51230, BTR1L, AT1G23149, AT4G22720, AT3G25716, CSLB06, AT4G07550, AT5G27480,
DOF6, IPK1, AT2G26230, AT5G11130, AT1G35270, AT3G14320, AT3G26950, HSFA8, AT3G59670, AT1G56380, AT2G26695, CAT6, AT1G27180, AT5G05840, CASP, AT2G39640, AT1G48195, IP5PI, AT4G01380, TCP8, IQD13, AT2G38600, AT1G22170, SCR, AT5G67430,
AT1G10586, RIC6, AT5G64430, AT1G55230, AT3G12830, UMAMIT12, AT3G28900, KAN, AT5G54720, AT5G03850, AT4G26030, AT2G03640, MYB73, MLO6, AT1G30430, AT1G48280, AT2G22520, RDR2, MDH, DAW1, AT3G59200, AT1G33813, TUB8, AT1G61500, AT5G44568,
AT1G54860, AT4G10870, OEP16-1, Tic20-IV, PYE, AT1G07930, TPS9, AtRZ-1c, AT5G39010, UGD3, EIF4E, CXIP2, CLE40, AT2G02840, AT2G04035, AT3G26486, AT4G08406, AT3G30768, RBE, HSI2, HMA4, MAP70-5, LPLAT2, AT2G42650, AT5G26080,
AT3G44757, AT5G36015, AT5G36000, SWEET3, AT2G17115, AT4G10800, AT4G10265, AT4G33310, AT5G57830, PAP15, mtLPD1, AT3G54000, AT4G29760, TPS02, AT3G24517, AT1G49000, AT3G60980, AT5G08315, AT5G34847, AT5G44590, AT4G16040, AT1G44990, AT1G50630, AT1G35690, MKP2,
AT3G23300, AT5G01075, ERF4, AT3G04050, PHO1;H1, AT1G23330, AT2G34315, AT1G02575, AT3G08490, QUL1, AT1G47610, AT5G23400, AT4G29270, SAH7, AT1G42310, AT1G60240, AT2G34160, AT4G37280, AT3G19410, AT1G21975, AT1G05805, AT1G47655, AT1G37020, AT3G28985, ZIP11,
ACA11, AT5G61370, RPS5B, VHA-A1, MEE13, MGT5, HOL2, AT1G22767, AT1G76954, AT3G55566, DAG1, AT1G30470, AT5G40130, AT1G67430, AT3G45620, HAM2, AT1G20310, AATP1, AT1G59970, ASN3, AT5G33715, AT1G80970, AT3G53810, GRV2, AT4G04635,
AT1G02870, AT1G64010, CYP71B7, AT5G28285, AT1G32190, AT2G16005, AT2G06260, AT3G45460, AT1G54500, SDN3, AT1G04670, AT1G34050, AT1G33810, CYP72A14, AT2G26720, TLL1, WOX1, AT2G46000, ZAT, CIB1, ASE1, AT5G57181, AT1G67875, LYC, AT5G55860,
AT5G35860, AT3G13510, AT3G15980, AT3G32980, AT4G33820, JAZ6, AT4G19670, CPT, PTB1, UGT72E2, AT3G55550, AT5G16110, AT1G05270, ERF38, EPF1, AT4G10230, AT2G03958, HST, XERO1, PUX2, AT3G44093, AT3G17225, AT3G51950, PEL1, TEM1,
PP2-A3, AT1G18720, SHH1, UGT88A1, AT5G49440, AT1G73610, AT3G14185, AT1G69818, AT4G09810, AT1G07135, AT2G40250, AT4G16070, AT2G39445, AT2G24230, AT5G07650, SQS1, AT5G23590, IRX1, HVA22C, AT5G43260, AT1G57790, AT1G06500, AT4G08602, AT2G31730, MYB4,
PAE1, MIR844, BIM1, AT5G39110, AT3G27050, AT4G02487, AT4G06637, MYB86, PRXR1, AT3G04750, AT5G08505, SON1, SYN2, AT2G03260, AT2G13145, AT2G15590, MAKR6, ORP4C, AT5G60553, TET9, AT1G10385, AT4G08135, AT1G54880, AT2G45300, AT3G47400,
LBD27, AT5G24430, AT5G57710, AT5G04090, AT2G10670, AT3G42680, AT3G44080, AT1G34400, AT3G07080, CYP71A28, AT1G44608, AT3G62460, ATL15, AT1G79100, ARCK1, TBL18, AT5G43740, TRM27, AT3G59430, FLA18, AT1G62270, AT1G34046, AT3G21010, STP1, AT4G14135,
AT4G14620, EMB1241, AT1G14130, AT1G14930, AT2G07521, AT1G52610, MIR403, AT2G41380, UGT87A2, ETC1, AT5G23665, AT3G30690, AT5G58830, AT3G15800, AT2G11610, AT1G08790, NHL12, CYP71B22, AT5G42223, PLP1, AT5G18460, LINC1, AT2G02960, HB53, AT4G01671,
XTH14, AT4G16150, AT2G26240, AT1G03150, AT4G04745, AT3G30712, AT4G32530, AT1G14730, AT4G20350, AT5G23750, AT5G40270, ACP3, OFP2, AT2G31990, AT3G22020, ASG1, IAA8, ZFP6, AT4G13040, AR791, DAG2, AT5G27920, HSD2, AT4G08876, AT5G55900,
AT2G10510, AT2G11950, AT3G24690, AT3G22133, AT2G01990, AT1G30200, AT5G65910, EXPA6, delta-ADR, AT5G28664, AT5G64120, OLEO2, AT2G43480, AT3G19430, AT4G13615, AT1G33200, AT3G14960, VPS45, GTL1, AT2G35613, AT3G54550, AT5G42050, AT3G61260, SULTR4;1, APC11,
AT2G21020, AT1G05770, LOG8, AT1G20740, AT3G44117, MIR393b, AT1G49938, XTH24, AT3G24240, AT1G33135, AT1G35640, AT5G46220, AT2G07486, AT4G17920, SERK5, AT1G80580, AT1G54280, AT3G55890, AT1G58590, AT1G66180, AT5G47940, AT4G30000, RPP4, BGAL1, TPPI,
BAT5, AT4G27595, AT3G42800, AT5G10580, AT2G14010, EXO, AT5G45790, AT3G44793, AT5G50370, PHT1;2, AT2G13840, TGA7, AT2G01600, ST2A, DELTA-TIP, AT2G11165, TAS3, AT1G65830, ICS2, AT5G16030, AT5G17540, AT5G02360, KLCR2, AT1G51000, AT5G29720,
DAYSLEEPER, AT3G49210, NOI, AT2G10530, UBP23, EFS, AT4G08039, ARR3, AT1G28020, AT4G26340, HB5, LSP1, AT1G70740, MYB48, SLP2, emb1345, AT5G33285, AT4G08630, AT1G65342, AT3G06610, AT5G33393, AT1G05290, AT5G25360, HWI1, AT1G22490,
LACS3, AT2G07740, PIRL8, AL2, ATERDJ3B, AT2G06166, PRORP3, AT2G36470, AT1G74320, GPAT4, CYP87A2, AT4G10603, AT3G07110, AT2G46662, AT4G17585, AT2G46230, AT5G67390, AT5G38300, AT1G35320, AT2G35310, AT5G46960, AT5G64501, AT5G44345, FLS2, AT5G54630,
AT5G51790, RABA5b, AT2G10232, AT1G64870, AT3G62860, AT1G17500, LCR27, AT1G32920, ABCF4, AT5G05110, AT1G12180, AT4G08869, TAP38, FMO1, MIR163, AT4G01355, AT3G50755, AT5G60390, AT1G09580, CNGC8, AT5G66817, AT4G20220, AT3G30335, SPL11, AAE13,
RTFL1, BLH7, AT4G20190, PSEUDOSRKA, PSBQA, AT2G12540, AT5G33415, bZIP2, UMAMIT47, IAGLU, CYP81F3, AT3G59310, EXL5, AT4G17000, AT2G25687, AT3G53235, AT3G10590, EC1.1, AT3G42440, AT3G44245, AT4G04315, AT1G49230, AT2G23920, AT2G11345, AT4G37620,
AT3G06868, AT5G23430, CIPK7, AT1G52070, AT1G70720, AT1G43245, TRM17, SUC7, AT5G61610, ATCHR12, CYP710A1, AT3G29230, RABH1d, BZS1, RR20, AT3G25990, AT5G33386, HSP60, AT2G31480, AT5G42560, AT2G22802, AT4G10470, AT4G23730, AT4G05460, AT4G08695,
FZR2, SEN1, AT4G34760, AT4G39830, AT1G53050, AT1G56020, SOB5, AT5G41890, AT3G26720, BG1, Sadhu4-2, HEC3, AT3G11110, AT1G02770, AT1G68280, AT2G05642, AT5G37480, MEE23, EBF2, E1 ALPHA, NIA2, CID8, PIN3, MIR319c, AT5G07490,
AT5G06590, AT1G67400, AT4G18335, MHK, AT1G29660, AT5G37470, AT3G44130, AT1G56145, UGT84A4, AT1G21300, SK16, AT5G10770, RR10, AT3G50730, AT3G23960, AT3G25590, AT1G21520, AT1G05280, AT4G01240, AT3G46206, NDPK1, MYB17, AT5G05250, PROPEP2, AT1G32337,
ZIP7, AT4G28840, AAP2, TBL1, PHL1, AT4G07675, AT1G50470, AT4G09290, BGLU35, AT4G34450, AT1G33102, AT1G50450, AT4G15975, AT1G77750, AT5G37795, AT3G43146, AT5G43455, BAG5, AT1G33370, AT4G08078, RKD1, AT5G52680, AT5G17080, AT3G43432, AT1G14560,
AT5G42850, AT2G14320, AT1G74290, AT5G15008, AT5G25600, AT4G06566, AT5G05090, HEMD, FPA, NIP2, PUM10, AT5G14230, CLE18, AT5G42190, AT5G24915, RAB8C, AT2G25320, AT1G01115, AT3G09975, AT1G01150, GMII, AT3G42280, AT1G42570, AT3G42810, TPS14,
AT2G17540, AT3G11385, DTA2, AT1G33930, PMEPCRA, AT3G46370, AT4G32295, MIR866, RTFL6, AT2G16660, AT2G03935, AT1G10640, AT5G65600, AAP8, AT4G17690, DCP1, AT3G31320, DOF2, AT5G18610, PDE337, ABCC13, IAA2, AT1G03810, AT4G09170, AT3G60690,
AT4G16765, AT5G22400, LHY, AT4G34500, AT2G07210, AT1G35890, RABA2b, LGT9, PUB25, AT1G21525, AT5G28263, AT2G15440, AT1G47786, CPK27, NHL25, CH1, AT3G16840, AT4G16220, AT4G33560, AT3G33205, LEC2, AT4G00170, CRF1, AT2G39000, AT5G11970,
AT5G50330, AT1G51380, SCRL11, AT5G59360, AT4G10110, CKL2, AT1G75730, ADF5, AT2G15555, AT4G11940, AT1G76980, AT1G06930, AT2G22160, AT2G35075, AT1G12855, OEP37, AT5G38810, PLT1, AT1G48660, AT4G13780, ABCG32, EXLB1, SRF7, AT1G07710, AT4G36860,
AT1G44382, AT4G04320, AGP1, sks14, RLP44, AT1G73570, AT3G55420, AT3G25795, AT1G31040, AT1G20875, LIF2, bZIP4, AT3G04854, AT3G15490, Hsp81.4, AT2G34810, AT5G39890, AT3G51100, AT1G14048, AT5G44840, AT4G03340, AT1G61310, AT5G63145, AT3G33172, AT5G45190,
AT4G12731, AT5G56100, WCRKC1, AT1G52900, AT1G47740, AT2G40260, AT1G22520, BSK3, PREP2, AT2G23067, PTAC16, AT3G09950, ZW9, LCR32, TRH1, AT5G15995, AT3G43950, ATHB13, KCS18, LCD, AT3G31475, AT5G28450, scpl38, AT5G27889, AT2G40230,
AT3G59000, AT1G62835, AT5G07020, NdhU, AT3G06660, AT3G60670, AT1G09040, PIF3, AT1G68500, AT1G33607, AT4G14200, FRU, AT5G38500, AT1G43570, AT5G52390, AT1G09660, AT3G03280, DR4, SCAMP3, AT2G36680, AT1G29110, AT3G25715, AT3G29577, WIT2, AT2G05430,
AT1G47540, LYM2, emb1129, PFK6, AT2G33760, AT1G77746, AT5G04460, AT3G20850, AT3G02510, AT3G45800, AT3G55258, AT1G52910, CIPK22, AT2G04760, PnsL2, AT5G53220, CYP59, AT3G13600, AT3G45790, AT3G43570, MYB58, AT5G49280, CYP91A2, MIRO3, AGO9,
GLCAK, IMPA-5, CML37, AT5G49140, AT1G50660, AT2G36690, AT5G11412, AT4G13070, AT5G02930, WRKY48, AT5G26290, AT3G04980, AT1G18760, AT5G38690, AT3G16670, AT3G44050, AT2G26030, AT2G42150, AT3G31970, AT5G35050, AT3G56260, AT1G31540, AT5G35450, NF-YA3, AT2G26380,
AT4G13263, AT5G60750, XYL4, AT5G17730, AT3G14830, AT1G58230, AT5G51520, SNF7.1, AT2G24748, DML1, AT3G05450, TIFY10B, AT5G28935, AT3G59845, AT1G33090, AT3G29786, TIM, AT4G39840, HR1, AT3G56810, AT2G13115, AT4G00910, ISU1, AT5G28495, AT1G19394,
AT5G12070, AT1G55615, CINV2, AT2G13431, ATM, AT1G04425, AT1G50870, MIF1, AT3G46186, AT3G26380, AT5G35690, AT2G17490, AT2G17845, AT3G23255, JAZ11, GolS4, VTC4, AT2G27240, CPL5, ABCC2, AT1G77800, AT1G34660, AT3G23171, AT4G20210, SUB,
AT2G14661, AT1G52155, AT5G40847, AT3G62220, AT3G12012, nPAP, AT5G54531, AT2G30430, BAM1, AT2G36792, AT1G65490, UMAMIT34, AT3G46600, AT1G47730, ZFP4, AT1G42655, AT1G70020, PRA1.H, KNU, GSTU27, AT3G44160, AT2G34610, AT1G56060, PLAT2, AT1G70100,
AT5G26100, AT5G36980, AT1G20880, AT1G14770, PUP3, AT4G11910, CYCA2;4, AT1G18470, AT5G53135, AT2G41178, AT4G30800, TK1b, AT4G17780, NEET, UGD1, AT2G13280, AT2G47480, AT4G03920, AT5G60260, AT3G63240, CVL1, AT4G19239, AT2G18150, AT3G56880, AT3G22240,
AT5G39070, LSH4, AT5G39970, AT5G43745, AT5G05750, AT2G17940, AT1G03830, ABCB16, PSAD-1, DCI1, AT1G28306, ALY1, AT1G33880, AT3G15680, AT4G21437, AT2G11522, HR2, AT3G42251, AT2G44578, PGM3, AT2G47440, HDG11, AT2G28507, MAP1C, RBK2,
AT4G26020, WRKY8, AT3G45920, AT1G02540, EMB269, CYCD3;2, PUM3, AT1G49790, AT3G61310, AT5G27944, AT5G60615, CRF2, CYCB1;5, AT3G13228, AT2G40910, ICDH, AT4G10955, TAS1B, UBC22, AT5G59060, CLE11, AT3G43080, NRT1.5, AT3G43583, UBP4,
AT5G02480, AT2G43670, ZW18, AT1G48640, AT3G21710, AT5G23550, AT2G03410, STOP1, AT3G23950, UNE11, AT5G12420, AGK2, AT4G13370, SOT16, AT1G41920, AT5G39493, AT5G16120, AT2G26450, U12, RK3, AT2G47350, AGP15, AT5G42940, RAD23D, AT1G72540,
ACA.l, GID1A, AT3G49190, AT5G37550, AT5G29058, AT1G47320, AT3G52605, AT1G68735, CID4, AT5G28545, AT2G12670, AT5G28715, RLP9, SOT7, AT3G43220, AT5G06180, AT4G08336, AT5G03700, FACT, AT1G60080, AT5G54350, AT5G45360, AT4G28703, AT5G64600, HVA22A,
HMGS, AT1G36670, AGP10, PYRB, AT4G24290, ABI5, AT2G14475, AT4G04390, eIF6A, AT3G14250, AT5G35160, AT5G22390, CNGC14, AT3G28400, AT3G44510, AT5G46320, AT2G40240, AT1G47395, NAC076, AT1G69710, AT4G18260, AT4G00610, AT5G24313, AT3G10030, WRKY69,
CRK34, AT5G27500, AT1G54410, AT1G34220, OPT1, AT4G22000, AT4G17700, BAM2, AT4G05170, AT2G28120, ALPHA-SNAP1, AT4G08110, AT3G32050, BAS1, AT1G56605, AT4G32370, UPB1, WIN2, AT2G07480, AT4G37020, AT4G03590, AT5G22020, AT1G61840, AT5G53620, XT2,
AT1G33860, AT3G60150, UGT71C3, AT1G36710, AT1G77100, AT5G09760, AT1G55700, AT3G17740, SK14, AT3G43526, COR27, AT3G56130, CXE16, PIL6, CYP708A2, AT1G34270, AT4G33110, AT5G22890, AT2G25920, IDD7, AT4G01580, AT3G19900, AT5G10504, AT3G44935, EDL2,
AT1G48730, p24delta5, KIPK, AT3G58890, ARI14, ARA6, AT3G22100, AT1G36150, AT1G55675, AT3G56590, PROPEP1, AT2G46170, AT1G72140, AT1G79970, JAZ5, RSL1, AT1G10770, AT2G43800, AT5G41400, AT2G02440, SHM4, AT2G25550, AT1G51330, AT5G42530, AT1G75280,
AT5G58020, AT2G36950, AT1G17400, AT3G32052, AT3G12775, AT2G27710, AT5G46610, AT2G47500, AT5G25240, AT3G18770, AT1G28007, RGP5, LSMT-L, AT3G20885, XK-2, AT1G68660, AT1G43897, AT1G34590, PKp3, AT1G24145, AT5G41030, AAH, BEH3, DIM1B, AT2G30220,
TGG1, AT3G28310, AT2G05786, HB26, CPFTSY, AT3G32047, AT5G57060, AT3G49765, AT3G44326, AT1G23660, AT1G44770, AT2G45434, WRKY24, AT4G13840, AT3G42230, AT2G05752, AT1G66000, AT3G61660, SRO5, AT2G41231, AT2G42730, COL4, SCL13, PRE1, NUDT17,
AT4G10655, AT1G75810, SGP2, AT2G06430, AT4G32080, AT1G11320, AT4G11430, AT1G03350, AT1G71450, AT5G11580, emb1067, AT4G18580, AT1G04150, AT3G54450, AT1G36078, AT2G35470, AT5G61570, AT4G36945, AT5G11930, NPR3, MAP70-4, AT1G55770, AT4G05595, RAD51, AT3G21340,
CYCP4;1, UTR1, IRX15, AT4G16810, AT2G14840, AT5G36240, VPS24.1, AT5G61997, SULTR1;1, AT5G63230, PP2-A8, CSLC04, LTP6, AT5G51670, AT5G16590, AT1G42385, AT5G06610, OFP4, AT1G53080, AT1G21010, AT4G11655, ANT, AT5G25490, AT2G17760, AT3G01940,
AT3G12020, AT2G35859, GRF9, AT5G32440, AT1G32160, GMI1, AT1G45170, NIP4;2, AT4G12770, NDT1, APR3, AT5G01170, CYP707A1, AT5G61240, AT1G30240, LAC16, AT2G09810, cPT9, AT3G53820, MAPKKK17, AT1G62975, AT1G08592, AT5G35918, MCM5, AT4G03820,
BG5, EXPA14, AT2G35155, AT4G35070, AT4G04392, AT1G67590, SRS3, AT3G17340, AT3G48510, HCF208, RPN10, AT5G26130, NAS2, AT4G34920, AT5G54360, AT3G49350, AT5G56075, PNG1, GNC, AT4G03380, AT1G05340, AT3G61930, AT1G53640, ZFP5, AT4G11560,
ABCG17, AT5G12900, AT4G10480, AT2G19803, AT4G27840, UBC18, VTC5, AT2G01920, ADT5, AT2G13730, CML42

Transcription factor: HB23 (AT5G39760)
